GO term: protein demalonylation
Species: Canis lupus familiaris
Database: Gene Ontology annotations
Description: The removal of a malonyl group (CO-CH2-CO), from an amino acid residue within a protein or peptide.
Identifier: GO:0036046
Parent terms: is a protein deacylation
Aspect: biological process
Evidence codes: ISS sequence or structural similarity

Genes annotated directly (1):
- SIRT5 (sirtuin 5): involved in, ISS
